Organism: Homo sapiens
Source: Enrichr library Rare Diseases AutoRIF Gene Lists
Set type: genes associated with a disease
Resource: https://amp.pharm.mssm.edu/geneshot/

Genes (105):
- OTX2 (orthodenticle homeobox 2)
- CRYAA (crystallin alpha A)
- ATR (ATR checkpoint kinase)
- RAB3GAP2 (RAB3 GTPase activating non-catalytic protein subunit 2)
- GCNT2 (glucosaminyl (N-acetyl) transferase 2 (I blood group))
- SRY (sex determining region Y)
- DPT (dermatopontin)
- TAFAZZIN (tafazzin, phospholipid-lysophospholipid transacylase)
- PGD (phosphogluconate dehydrogenase)
- FOXE3 (forkhead box E3)
- NCOA6 (nuclear receptor coactivator 6)
- VIM (vimentin)
- SERAC1 (serine active site containing 1)
- OTC (ornithine transcarbamylase)
- BOLL (boule RNA binding protein)
- CHRM3 (cholinergic receptor muscarinic 3)
- RABGAP1 (RAB GTPase activating protein 1)
- DDHD1 (DDHD domain containing 1)
- ESR1 (estrogen receptor 1)
- SOX2 (SRY-box transcription factor 2)
- PNPLA6 (patatin like domain 6, lysophospholipase)
- PROX1 (prospero homeobox 1)
- CYP2U1 (cytochrome P450 family 2 subfamily U member 1)
- AGK (acylglycerol kinase)
- POMT1 (protein O-mannosyltransferase 1)
- FOXA2 (forkhead box A2)
- FOXC1 (forkhead box C1)
- STAU2 (staufen double-stranded RNA binding protein 2)
- CTDP1 (CTD phosphatase 1)
- PITX2 (paired like homeodomain 2)
- RAI2 (retinoic acid induced 2)
- TMEM114 (transmembrane protein 114)
- GJA8 (gap junction protein alpha 8)
- LIM2 (lens intrinsic membrane protein 2)
- CHML (CHM like Rab escort protein)
- CDKL5 (cyclin dependent kinase like 5)
- LMX1A (LIM homeobox transcription factor 1 alpha)
- EBP (EBP cholestenol delta-isomerase)
- EHD1 (EH domain containing 1)
- GJA3 (gap junction protein alpha 3)
- PITX3 (paired like homeodomain 3)
- RAB3GAP1 (RAB3 GTPase activating protein catalytic subunit 1)
- MAFF (MAF bZIP transcription factor F)
- BCOR (BCL6 corepressor)
- ABHD12 (abhydrolase domain containing 12, lysophospholipase)
- SIX6 (SIX homeobox 6)
- MIP (major intrinsic protein of lens fiber)
- ABO (ABO, alpha 1-3-N-acetylgalactosaminyltransferase and alpha 1-3-galactosyltransferase)
- TDRD7 (tudor domain containing 7)
- BAX (BCL2 associated X, apoptosis regulator)
- OPN3 (opsin 3)
- EN2 (engrailed homeobox 2)
- RAB18 (RAB18, member RAS oncogene family)
- PAX6 (paired box 6)
- DDHD2 (DDHD domain containing 2)
- GREM2 (gremlin 2, DAN family BMP antagonist)
- HDAC1 (histone deacetylase 1)
- WNT1 (Wnt family member 1)
- MAF (MAF bZIP transcription factor)
- CRYBB2 (crystallin beta B2)
- MLN (motilin)
- CHKB (choline kinase beta)
- POLE (DNA polymerase epsilon, catalytic subunit)
- PXDN (peroxidasin)
- RGS7 (regulator of G protein signaling 7)
- EYS (EGF-like photoreceptor maintenance factor)
- C2 (complement C2)
- BCL6 (BCL6 transcription repressor)
- TTPA (alpha tocopherol transfer protein)
- HMX1 (H6 family homeobox 1)
- PCYT1A (phosphate cytidylyltransferase 1A, choline)
- MCC (MCC regulator of Wnt signaling pathway)
- HSF4 (heat shock transcription factor 4)
- SOX10 (SRY-box transcription factor 10)
- CAPRIN2 (caprin family member 2)
- UBE2I (ubiquitin conjugating enzyme E2 I)
- BFSP1 (beaded filament structural protein 1)
- PIP (prolactin induced protein)
- EPS15 (epidermal growth factor receptor pathway substrate 15)
- FOXA1 (forkhead box A1)
- OCRL (OCRL inositol polyphosphate-5-phosphatase)
- TFAP2A (transcription factor AP-2 alpha)
- POMT2 (protein O-mannosyltransferase 2)
- TG (thyroglobulin)
- FKRP (fukutin related protein)
- PIGA (phosphatidylinositol glycan anchor biosynthesis class A)
- ERG (ETS transcription factor ERG)
- DGKE (diacylglycerol kinase epsilon)
- TUBA1A (tubulin alpha 1a)
- PTDSS1 (phosphatidylserine synthase 1)
- RET (ret proto-oncogene)
- MITF (melanocyte inducing transcription factor)
- DMBX1 (diencephalon/mesencephalon homeobox 1)
- ZEB2 (zinc finger E-box binding homeobox 2)
- TBC1D20 (TBC1 domain family member 20)
- EN1 (engrailed homeobox 1)
- RARS1 (arginyl-tRNA synthetase 1)
- SOX8 (SRY-box transcription factor 8)
- TFAP2C (transcription factor AP-2 gamma)
- CIMAP3 (ciliary microtubule associated protein 3)
- BMP4 (bone morphogenetic protein 4)
- SOX9 (SRY-box transcription factor 9)
- SRD5A2 (steroid 5 alpha-reductase 2)
- FOXH1 (forkhead box H1)
- SIX3 (SIX homeobox 3)

Gene set: Cataract congenital with microphthalmia
